Organism: Canis lupus familiaris
Source: Gene Ontology annotations
Aspect: biological process
Evidence codes: IEA electronic annotation

Genes annotated directly (2):
- CYP1A2 (cytochrome P450 family 1 subfamily A member 2): involved in, IEA
- CYP2D6: involved in, IEA

Further genes annotated to more specific terms (2):
CES2, NNMT

GO term: alkaloid metabolic process
The chemical reactions and pathways involving alkaloids, nitrogen containing natural products which are not otherwise classified as peptides, nonprotein amino acids, amines, cyanogenic glycosides, glucosinolates, cofactors, phytohormones or primary metabolites (such as purine or pyrimidine bases).
Identifier: GO:0009820
Synonyms: alkaloid metabolism
Parent terms: is a metabolic process
Child terms with annotated genes: nicotinamide metabolic process (1); alkaloid catabolic process (2); isoquinoline alkaloid metabolic process (2)
